Disease: Attention deficit hyperactivity disorder
Species: Homo sapiens
Database: DisGeNET, curated associations
UMLS: C1263846
Class: Mental or Behavioral Dysfunction

Associated genes (24):
- COMT (catechol-O-methyltransferase): score 0.50; CTD; 1 papers
- DRD4 (dopamine receptor D4): score 0.50; CTD; 4 papers
- DRD5 (dopamine receptor D5): score 0.50; CTD; 2 papers
- STS (steroid sulfatase): score 0.46; CTD; 1 papers
- GRM5 (glutamate metabotropic receptor 5): score 0.45; CTD; 2 papers
- FGD1 (FYVE, RhoGEF and PH domain containing 1): score 0.42; CTD; 1 papers
- AS3MT (arsenite methyltransferase): score 0.41; CTD; 1 papers
- DRD2 (dopamine receptor D2): score 0.40; CTD; 1 papers
- SLC6A3 (solute carrier family 6 member 3): score 0.40; CTD; 4 papers
- MED13 (mediator complex subunit 13): score 0.40; GENOMICS_ENGLAND; 1 papers
- CIC (capicua transcriptional repressor): score 0.40; CTD; 1 papers
- ADGRL3 (adhesion G protein-coupled receptor L3): score 0.40; CTD; 1 papers
- TPH2 (tryptophan hydroxylase 2): score 0.40; CTD; 0 papers
- CHRNA4 (cholinergic receptor nicotinic alpha 4 subunit): score 0.37; CTD; 1 papers
- GRM7 (glutamate metabotropic receptor 7): score 0.36; CTD; 1 papers
- CNR1 (cannabinoid receptor 1): score 0.33; CTD; 1 papers
- TACR1 (tachykinin receptor 1): score 0.33; CTD; 1 papers
- GIT1 (GIT ArfGAP 1): score 0.33; CTD; 1 papers
- GRM8 (glutamate metabotropic receptor 8): score 0.32; CTD; 1 papers
- PTPRD (protein tyrosine phosphatase receptor type D): score 0.31; CTD; 1 papers
- CALY (calcyon neuron specific vesicular protein): score 0.31; CTD; 1 papers
- CHRNB2 (cholinergic receptor nicotinic beta 2 subunit): score 0.30; CTD; 1 papers
- GRM1 (glutamate metabotropic receptor 1): score 0.30; CTD; 1 papers
- ZNF292 (zinc finger protein 292): score 0.30; GENOMICS_ENGLAND; 1 papers
